Organism: Canis lupus familiaris
Source: Gene Ontology annotations
Aspect: molecular function
Evidence codes: IBA biological aspect of ancestor; IEA electronic annotation

Genes annotated directly (1):
- METTL4 (methyltransferase 4, N6-adenosine): enables, IBA; IEA

GO term: site-specific DNA-methyltransferase (adenine-specific) activity
Catalysis of the reaction: S-adenosyl-L-methionine + DNA adenine = S-adenosyl-L-homocysteine + DNA 6-methylaminopurine.
Identifier: GO:0009007
Parent terms: is a S-adenosylmethionine-dependent methyltransferase activity; is a DNA-methyltransferase activity
